natural killer cell mediated immunity
Mus musculus, miEAA, miRPathDB GO Biological process mature

microRNAs (6):
- mmu-miR-148a-3p
- mmu-miR-148b-3p
- mmu-miR-152-3p
- mmu-miR-1960
- mmu-miR-378a-3p
- mmu-miR-509-5p
